Relations of Homo sapiens EFCAB14 in curated interaction databases, through Pathway Commons

EFCAB14 interacts with CSNK2A1 (IntAct/BioGRID) [PMID 25852190, 32707033, 35271311, 36736316]; CSNK2A2 (IntAct/BioGRID) [PMID 23455922, 32707033, 35271311, 36736316]; CSNK2A3 (BioGRID) [PMID 36736316]; CSNK2B (BioGRID) [PMID 35271311]; ELAVL1 (BioGRID) [PMID 19322201]; GRAMD2B (IntAct/BioGRID) [PMID 26186194, 28514442, 33961781]; KIF14 (BioGRID) [PMID 31586073]; LGALS1 (BioGRID) [PMID 33961781].